GO term: flippase activity
Species: Xenopus tropicalis
Database: Gene Ontology annotations
Description: Catalysis of the movement of lipids from the exoplasmic to the cytosolic leaflet of a membrane, using energy from the hydrolysis of ATP.
Identifier: GO:0140327
Synonyms: flippase activity (exoplasmic to cytosolic leaflet)
Parent terms: is a ATPase-coupled intramembrane lipid carrier activity
Child terms with annotated genes: aminophospholipid flippase activity (4); glycerophospholipid flippase activity (4); glycosylceramide flippase activity (1)
Aspect: molecular function
Evidence codes: IEA electronic annotation

Genes annotated directly (1):
- atp10a (ATPase, class V, type 10A): enables, IEA

Further genes annotated to more specific terms (7):
atp8b4, XB994119, atp8b1, tmem30a, atp8a1, atp10b, tmem30b
